BIOCARTA_PTEN_PATHWAY
Homo sapiens, MSigDB 2026.2.Hs, BioCarta pathways

PTEN dependent cell cycle arrest and apoptosis. PTEN is a tumor suppressor gene. Recombinant PTEN is capable of dephosphorylating phosphatidylinositol 3,4,5-triphosphate, the product of phosphatidylinositol 3 -kinase. Many of the cancer-related mutations have been mapped to the phosphatase catalytic domain, it has been suggested that the phosphatase activity of PTEN is required for its tumor suppressor function. The activation of PKB/AKT is regulated in a complex manner via phosphorylation of AKT on Thr308 and Ser473 by PDK1 and ILK(integrin-linked kinase) respectively. Inactivation of PTEN will constitutively activate PKB/AKT pathway. In addition to its role in regulating the PI 3-K/AKT cell survival pathway, PTEN also inhibits growth factor-induced Shc phosphorylation and suppresses the mitogen-activated protein (MAP) kinase signaling pathway. PTEN also interact with FAK, a key molecule implicated in integrin signaling pathways, and it directly dephosphorylates tyrosine-phosphorylated FAK. PTEN down-regulation of p130CAS through FAK results in inhibition of cell migration and spreading.

Members (18):
- AKT1 (AKT serine/threonine kinase 1)
- BCAR1 (BCAR1 scaffold protein, Cas family member)
- CDKN1B (cyclin dependent kinase inhibitor 1B)
- EGFR (epidermal growth factor receptor)
- FASLG (Fas ligand)
- FOXO3 (forkhead box O3)
- GRB2 (growth factor receptor bound protein 2)
- ILK (integrin linked kinase)
- ITGB1 (integrin subunit beta 1)
- MAPK1 (mitogen-activated protein kinase 1)
- MAPK3 (mitogen-activated protein kinase 3)
- PDK2 (pyruvate dehydrogenase kinase 2)
- PDPK1 (3-phosphoinositide dependent protein kinase 1)
- PIK3CA (phosphatidylinositol-4,5-bisphosphate 3-kinase catalytic subunit alpha)
- PIK3R1 (phosphoinositide-3-kinase regulatory subunit 1)
- PTEN (phosphatase and tensin homolog)
- SHC1 (SHC adaptor protein 1)
- SOS1 (SOS Ras/Rac guanine nucleotide exchange factor 1)
